microRNA set: basal RNA polymerase II transcription machinery binding (GO:0001099)
Species: Mus musculus
Database: miEAA, GO Annotations indirect mature

microRNAs (3):
- mmu-miR-3471
- mmu-miR-3087-3p
- mmu-miR-1952
